granulocyte migration
Homo sapiens, Harmonizome dataset GO Biological Process Annotations 2015

The movement of a granulocyte within or between different tissues and organs of the body. (Gene Ontology, GO_0097530)

Link: http://amigo.geneontology.org/amigo/term/GO:0097530
Set type: biological process

Genes (54):
- TGFB2 (transforming growth factor beta 2)
- PLA2G1B (phospholipase A2 group IB)
- TREM1 (triggering receptor expressed on myeloid cells 1)
- ITGA1 (integrin subunit alpha 1)
- CCL11 (C-C motif chemokine ligand 11)
- CCL13 (C-C motif chemokine ligand 13)
- PDE4B (phosphodiesterase 4B)
- PIP5K1C (phosphatidylinositol-4-phosphate 5-kinase type 1 gamma)
- VAV1 (vav guanine nucleotide exchange factor 1)
- CXCL8 (C-X-C motif chemokine ligand 8)
- CXCL3 (C-X-C motif chemokine ligand 3)
- CCL5 (C-C motif chemokine ligand 5)
- SCG2 (secretogranin II)
- GBF1 (golgi brefeldin A resistant guanine nucleotide exchange factor 1)
- XCL1 (X-C motif chemokine ligand 1)
- S100A12 (S100 calcium binding protein A12)
- S100A8 (S100 calcium binding protein A8)
- FCER1G (Fc epsilon receptor Ig)
- CXCR2 (C-X-C motif chemokine receptor 2)
- SPP1 (secreted phosphoprotein 1)
- CCL3 (C-C motif chemokine ligand 3)
- IFNG (interferon gamma)
- CCL7 (C-C motif chemokine ligand 7)
- ITGA9 (integrin subunit alpha 9)
- IL1B (interleukin 1 beta)
- SYK (spleen associated tyrosine kinase)
- CCL2 (C-C motif chemokine ligand 2)
- ADGRE2 (adhesion G protein-coupled receptor E2)
- EDN1 (endothelin 1)
- LGALS3 (galectin 3)
- CCL24 (C-C motif chemokine ligand 24)
- CXADR (CXADR cell adhesion molecule)
- UMOD (uromodulin)
- NCKAP1L (NCK associated protein 1 like)
- EDN2 (endothelin 2)
- EPX (eosinophil peroxidase)
- CX3CL1 (C-X3-C motif chemokine ligand 1)
- JAGN1 (jagunal vesicle mediated transporter 1)
- PIK3CG (phosphatidylinositol-4,5-bisphosphate 3-kinase catalytic subunit gamma)
- PIK3CD (phosphatidylinositol-4,5-bisphosphate 3-kinase catalytic subunit delta)
- CSF3R (colony stimulating factor 3 receptor)
- ITGB2 (integrin subunit beta 2)
- S100A9 (S100 calcium binding protein A9)
- PREX1 (phosphatidylinositol-3,4,5-trisphosphate dependent Rac exchange factor 1)
- SAA1 (serum amyloid A1)
- JAML (junction adhesion molecule like)
- ITGAM (integrin subunit alpha M)
- PRKCA (protein kinase C alpha)
- C5AR1 (complement C5a receptor 1)
- HRH1 (histamine receptor H1)
- EDN3 (endothelin 3)
- PDE4D (phosphodiesterase 4D)
- VAV3 (vav guanine nucleotide exchange factor 3)
- CKLF (chemokine like factor)
